regulation of transcription by RNA polymerase III (GO:0006359)
Drosophila melanogaster, FlyEnrichr library GO Biological Process GeneRIF Predicted zscore

Set type: genes predicted for the term from their co-expression with genes already linked to it

Genes (14):
Arf1, BubR1, CycY, Dd, emb, Ge-1, inc, Iswi, Klp61F, koi, Pabp2, pav, Vang, vimar
